Organism: Homo sapiens
Source: Harmonizome dataset GO Cellular Component Annotations 2015
Set type: cellular component

Genes (8):
- UTP20 (UTP20 small subunit processome component)
- SRFBP1 (serum response factor binding protein 1)
- HEATR1 (HEAT repeat containing 1)
- RRP36 (ribosomal RNA processing 36)
- RPSA (ribosomal protein SA)
- WDR46 (WD repeat domain 46)
- RPS7 (ribosomal protein S7)
- NOP14 (NOP14 nucleolar protein)

Set: 90s preribosome
A large ribonucleoprotein complex considered to be the earliest preribosomal complex. In S. cerevisiae, it has a size of 90S and consists of the 35S pre-rRNA, early-associating ribosomal proteins most of which are part of the small ribosomal subunit, the U3 snoRNA and associated proteins. (Gene Ontology, GO_0030686)
Link: http://amigo.geneontology.org/amigo/term/GO:0030686
